ESRRB (estrogen related receptor beta)
Homo sapiens, ChEA3 tissue library, prostate

Content: genes co-expressed with the factor in samples of this tissue

Co-expressed genes (300):
RP11-290D2.5, DDI1, PLET1, RP11-123C21.1, RP11-71C5.2, RP11-75L1.2, ZMYND19P1, TVP23CP2, SCGB1C1, HNRNPA1P45, TAS2R63P, KNOP1P2, RP11-972L6.2, ARF1P2, RP11-417P24.1, RP11-295D4.7, PTGDR, PTTG1P1, RP11-330L19.2, SERPINE4P, ASB9P1, TRAJ45, TRAV26-1, PRH2, RP11-708L7.7,
EIF4BP5, MYF6, CYCSP40, RP11-20I6.1, REREP1Y, MTCO2P15, RPL17P40, SRMP2, HNRNPA3P5, RP11-227G15.6, RP11-408I18.9, MARK3P1, DPRXP3, RP11-647O20.1, RP11-1042B17.2, OSBPL9P4, RP11-177N22.2, CTD-2547E10.5, ATP5PBP5, RPL7AP3, CYCSP29, TRAJ13, LRRC74A, RPL13P4, RP11-493E3.1,
HMGB3P4, RP11-17E4.1, NDUFB8P2, HNRNPA1P29, RPS3P7, CCDC70, RP11-69H7.4, TRAJ30, RP11-340C20.3, RPS20P31, CDH20, RP11-266L9.6, RP11-5N19.3, AP000925.2, RP11-295B17.6, MTND2P17, DPRXP4, HNRNPA1P50, RP11-573M3.3, RP11-956A19.1, HNRNPA3P11, TRAV23DV6, RP11-666O2.1, TRAV8-2, RP11-452D12.1,
UBA52P8, RP11-399E6.2, FAM204CP, RP11-677M14.6, PRB4, RP11-3K24.3, MRPS21P7, RPS20P33, RP11-927P21.12, RP11-411G7.2, RP11-589M4.4, CLECL1, GAPDHP61, RPL32P26, RP11-172C16.5, RPL18P10, KLF17P1, RP11-793H13.12, CACNA2D4, RP11-49K24.5, RBM17P4, TRAJ21, PRDX2P1, RP11-269G24.7, RP5-879K22.1,
COX6B1P2, TRAJ32, RP11-123C5.5, RP5-1163L11.2, KRR1P1, RPL35AP32, RP11-176H8.3, GOLGA8K, SLC18A3, SDR42E2, TAS2R19, HNRNPA1P5, DNM1P34, RP11-1012A1.10, RP11-158I9.1, CTD-2323K18.3, TBC1D3P5, RARRES2P4, CTC-421K24.1, FKBP1AP2, RP11-139F4.2, RP11-129B9.2, C1DP5, RP11-271K11.5, RP11-434C1.5,
ACRBP, RP11-325E5.4, RP4-816N1.8, KRT17P8, PHB1P13, CYCSP2, WBP1LP7, RP11-465I4.3, RP11-211A18.2, RP11-407N8.4, RP11-242D8.2, AGGF1P2, BTG1P1, RP11-2A1.1, TRAV8-6, MTCO3P15, MYH6, DSCAML1, TSHR, OR52P2P, CIAPIN1P, RNF113B, TPSG1, RPL7AP2, TPRKBP2,
UBE2CP1, RP5-867C24.1, DCT, SLC5A11, DTX1, TRIM51DP, TRDV1, ENPP7P5, RPL39P28, PIANP, RP11-673D15.8, IGHVII-74-1, GPRC5D, POM121L13P, HSP90AB4P, GRAPL, RP11-47G11.2, CTD-3193K9.1, RP11-23J18.1, RP11-456J20.2, RP3-419C19.3, RP11-119F7.6, NDUFB11P1, PRB2, AL355480.1,
TECTA, FAM186B, RP11-242D8.3, GOLGA8S, RP11-562A8.1, RP11-843B15.3, METTL21C, AC002400.1, RP11-478C6.4, CTD-2017C7.3, RP11-288K12.1, TAS2R15P, RP11-545M17.2, RP11-271K11.6, RP11-602M11.4, MTND5P33, RPL23AP70, SLC35E1P1, RBMS2P1, RP11-263C16.2, MTND2P26, NDUFB4P3, RP11-325L12.3, CTAGE3P, RP11-798G7.4,
KRT8P26, CYCSP38, ARPC3P1, RP11-64K10.1, RP11-351N4.4, RP11-123C21.2, C10orf71, CLCP2, DUSP8P2, SNRPGP14, RP11-114M5.1, GOLGA8IP, PRR13P3, SCML2P2, RPSAP51, SNRPCP5, SIX6, TRAV32, KIRREL3, FAM166AP4, RP11-19J5.1, OMP, RP11-359M6.2, PPIAP6, PROX2,
RP11-578F21.1, NMTRQ-TTG12-1, RP11-831F12.3, AF146191.1, GPR84, DRC2, LOC100421166, SNRPGP18, RPL21P109, PCNPP1, CTD-2540L5.9, RPL21P5, RP11-216P6.2, TRAJ40, ADGRG5, TAS2R31, RP11-49G2.4, TRAV21, NANOGNBP2, RPL27P12, RP11-349G13.3, TRAV19, RP11-680L20.1, CTD-2313J17.3, RP11-436M15.1,
ANO2, HMGB1P14, PPP1R26P1, RP11-1006G14.5, GOLGA8VP, CTA-331F8.1, RP11-757G14.3, SEPTIN4, RP11-87N3.6, RPL13AP20, RP1-261D10.1, TEX22, RP11-93O14.1, PRB3, TEX29, POU5F1P3, RP11-82O19.2, PHB1P9, RP11-129G17.2, DDX18P1, TRAV12-3, GZMH, RP11-820K3.4, NANOGNB, OR8S21P,
RP11-274J7.3, MARCKSL1P1, HIGD1C, UBL5P4, CMA1, COX5BP8, IGDCC4, RP11-567O18.1, LIPT1P1, RP11-686D22.2, NANOGP4, HHIPL1, RP11-801G16.2, NANOGP8, SH3GL1P2, TRAV12-2, FABP5P4, PRR20FP, RP11-110I1.5, RP11-616K22.1, OR5BJ1P, RP11-2H8.4, RP11-1042B17.4, OR10AD1, SLC9A7P1
